fluid
Homo sapiens, Harmonizome dataset GeneRIF Biological Term Annotations

Set type: biological term
Association: gene-biological term associations from literature-supported statements describing functions of genes
Measurement: association by literature curation

Genes (556):
A1BG A2M ABCB1 ABCC1 ABCG2 ACAN ACE ACE2 ACHE ACP3 ACTA2 ADA ADAMTS13 ADCYAP1 ADIPOQ ADM ADRB2 AFM AFP AGER AHR AHSG AKT1 ALDH7A1 AMBP
AMH ANG ANGPT1 ANGPT2 ANGPT4 ANXA5 AOC3 APCS APLN APLP1 APOA1 APOA4 APOE APOH APP AQP1 AQP3 AQP4 AQP5 AQP8 AQP9 AR ASIC3 ATP1A1 ATP8B1
AVP AVPR2 B2M BACE1 BCHE BCL2 BDNF BEST1 BMP15 BMP7 BNIP3 BPIFA1 BRCA1 BRCA2 BSG C3 C4A C5 CA9 CALCA CAMP CARTPT CASP1 CASP3 CASP9
CAV1 CCL11 CCL13 CCL16 CCL18 CCL2 CCL20 CCL21 CCL22 CCL3 CCL5 CCL7 CCN2 CCR4 CCR5 CD14 CD163 CD200 CD27 CD40LG CD44 CD80 CD86 CDH1 CDH3
CDH5 CEACAM5 CEACAM6 CERS6 CFH CFTR CGB3 CHFR CHI3L1 CHIT1 CHRM3 CLDN3 CLDN4 CLU CNP CNTF COCH COL1A1 COMP COMT CORIN CP CPAP CPB2 CR2
CRH CRP CSF1 CSF1R CSF2 CSF3 CST3 CTNNB1 CTSA CTSB CTSD CTSS CX3CL1 CXCL1 CXCL10 CXCL11 CXCL12 CXCL13 CXCL5 CXCL8 CXCL9 CXCR1 CXCR2 CXCR3 CYBB
CYCS CYP19A1 CYP1A1 CYP1B1 CYP7B1 DAB2 DAZL DEFA1 DEFA3 DEFB103B DEFB4A DPP4 EBAG9 ECE1 EDN1 EDNRA EGF EGFR EIF2AK2 ELANE ELAVL4 ELN ENG ENGASE ENO1
ENO2 EPCAM EPO F13B F2RL1 F3 FABP3 FABP4 FAS FASLG FCGR2A FCN3 FGB FGF2 FLT1 FN1 FOS FOXO1 FOXP3 FPR2 FSHR FSTL1 FUT5 GAL GC
GDF15 GDF9 GFAP GH1 GHRL GLRX GLUL GNAS GP1BA GPR12 GPR3 GPR6 GPX3 GRK2 GRM1 GRM2 GRN GSN GSTA1 GSTP1 GUSB H19 HBEGF HCRT HGF
HIF1A HLA-DRB1 HLA-E HLA-G HMGA2 HMGB1 HOXA10 HP HPSE HRAS HSPA1A HSPA4 HSPB1 ICAM1 ICOS IDE IDO1 IFNA1 IFNG IGF1 IGF2 IGFBP1 IGFBP3 IGFBP5 IHH
IL10 IL11 IL12A IL12B IL15 IL16 IL17A IL18 IL19 IL1A IL1B IL1R2 IL1RAP IL1RN IL20 IL21 IL21R IL22 IL23A IL24 IL33 IL33R IL37 IL4 IL6
IL6R IL6ST IL7 IL9 ILK INHA INHBA INS INSL3 IRF1 ITGAE ITGAX ITGB1 ITGB2 ITLN1 ITM2B JAM3 KCNJ10 KCNN4 KCNQ1OT1 KDR KIT KLK10 KLK2 KLK3
KLK5 KLK6 KLK7 KLRB1 KLRG1 KLRK1 KNG1 KRAS LACRT LAIR1 LBP LCAT LCN1 LCN2 LEP LEPR LGALS3 LGALS7 LIF LRG1 LTA LTB LTF LYZ MAN1B1
MAP3K8 MAPK1 MAPK14 MAPK3 MAPK8 MAPK9 MAPT MBP MCAM MIA MIF MILR1 MIR155 MIR27A MME MMP1 MMP13 MMP14 MMP2 MMP26 MMP3 MMP7 MMP8 MMP9 MPO
MRPL17 MS4A4A MSLN MTHFR MTOR MUC1 MUC16 MUC5AC MUC5B MYC NAMPT NANOG NCAM1 NDRG2 NEFH NEFL NEWENTRY NGF NGFR NOS2 NOS3 NPPA NPPB NPY NR1H4
NR3C1 NRG1 NRGN NRN1 NT5E OLR1 ORM1 OSM OXT P2RX7 P2RY2 PADI2 PADI4 PAEP PARK7 PCOLCE PDCD5 PDGFB PDGFD PDIA3 PDX1 PGF PIKFYVE PIP PKD1
PKD2 PLA2G10 PLAT PLAU PLAUR PLCB2 PLG PLTP PMCH PML POMC POU5F1 PPARG PRCP PRG4 PRKAB1 PRNP PROC PROM1 PRR4 PRTN3 PSEN1 PTGDS PTGER3 PTGS2
PTK2 PTPRJ PTX3 RAC1 RB1 RBP4 RELN REN RETN RHOA RNU2-1 RTN4 S100A12 S100A7 S100A9 S100B SAA1 SCGB2A2 SCGB3A2 SCN8A SCNN1A SCNN1B SCNN1D SCNN1G SELE
SELL SELP SERPINA1 SERPINA3 SERPINB2 SERPINC1 SERPINE1 SERPINF1 SFTPA1 SFTPA2 SFTPB SFTPC SFTPD SGSH SHANK3 SHBG SLC12A2 SLC12A5 SLC15A2 SLC26A4 SLC38A2 SLC4A2 SLC6A3 SMC3 SNAP25
SNCA SNRPN SOAT1 SOD1 SOD2 SORL1 SOST SOX2 SPAG11B SPINK1 SPP1 SPTAN1 SST ST6GALNAC2 STAT3 STIM1 TAC1 TACR1 TARDBP TEK TERT TF TFPI TFPI2 TGFA
TGFB1 TGFB2 THBD THY1 TIMP1 TIMP2 TIMP4 TKT TLR1 TLR2 TLR4 TLR5 TLR6 TMSB10 TMSB4X TNC TNF TNFRSF11B TNFRSF1A TNFRSF1B TNFSF10 TNFSF11 TNFSF13 TNFSF13B TNFSF14
TPI1 TPP1 TPSAB1 TPST1 TREM1 TRPC1 TRPV4 TTR TXN TXNL1 UBTF UCHL1 UCN UMOD UTS2 VCAM1 VEGFA VIM VIP VIPR1 VSNL1 VWF WASHC2C WDR1 WFDC2
WNT1 WNT3A WT1 YWHAG YWHAH YWHAQ
